microRNA set: Tnni1
Species: Mus musculus
Database: miEAA, miRTarBase mature

microRNAs (2):
- mmu-miR-146a-5p
- mmu-miR-146b-5p
